Organism: Mus musculus
Source: Gene Ontology annotations
Aspect: molecular function
Evidence codes: IEA electronic annotation

Genes annotated directly (1):
- Rtcb (RNA 2',3'-cyclic phosphate and 5'-OH ligase): enables, IEA

Further genes annotated to more specific terms (8):
- Lig3 (ligase III, DNA, ATP-dependent)
- Aars2 (alanyl-tRNA synthetase 2, mitochondrial)
- Zbtb8os (zinc finger and BTB domain containing 8 opposite strand)
- Lig1 (ligase I, DNA, ATP-dependent)
- Lig4 (ligase IV, DNA, ATP-dependent)
- Rtca (RNA 3'-terminal phosphate cyclase)
- Aars1 (alanyl-tRNA synthetase 1)
- Rlig1 (RNA 5'-phosphate and 3'-OH ligase 1)

GO term: ligase activity, forming phosphoric ester bonds
Catalysis of the joining of two molecules, or two groups within a single molecule, via a phosphoric ester bond, with the concomitant hydrolysis of the diphosphate bond in ATP or a similar triphosphate.
Identifier: GO:0016886
Parent terms: is a ligase activity
Child terms with annotated genes: DNA ligase activity (3); RNA-3'-phosphate cyclase activity (1); RNA ligase activity (3); peptide lactyltransferase (ATP-dependent) activity (2)
